microRNA set: muscle system process (GO:0003012)
Species: Mus musculus
Database: miEAA, GO Annotations indirect mature

microRNAs (2):
mmu-miR-3084-3p, mmu-miR-3110-5p
